Mosapride citrate
Homo sapiens, DSigDB

Evidence: PubChem bioassay activity

Targets (8):
- NR1I2 (nuclear receptor subfamily 1 group I member 2)
- HNF4A (hepatocyte nuclear factor 4 alpha)
- ABHD5 (abhydrolase domain containing 5, lysophosphatidic acid acyltransferase): IC50 1.926 uM; IC50 2.5 uM
- PLIN5 (perilipin 5): IC50 1.926 uM; IC50 2.5 uM
- AHR (aryl hydrocarbon receptor): Potency 0.266 uM; AhR Potency (uM) 0.573149 uM
- PPARG (peroxisome proliferator activated receptor gamma)
- PLIN1 (perilipin 1): IC50 1.97 uM
- MRGPRX1 (MAS related GPR family member X1)
